# manganese ion transmembrane transporter activity

Organism: Homo sapiens
Source: Gene Ontology annotations
Aspect: molecular function
Evidence codes: IBA biological aspect of ancestor; IDA direct assay; IEA electronic annotation; IMP mutant phenotype; ISS sequence or structural similarity; TAS traceable author statement

Enables the transfer of manganese (Mn) ions from one side of a membrane to the other.

Genes annotated directly (6):
- SLC30A10 (solute carrier family 30 member 10): enables, IDA PMID:25319704; IMP PMID:27226609; IMP PMID:27307044; TAS
- TMEM165 (transmembrane protein 165): enables, IBA
- TRPM2 (transient receptor potential cation channel subfamily M member 2): enables, IEA
- SLC11A2 (solute carrier family 11 member 2): enables, IDA PMID:17109629; IDA PMID:17293870; IDA PMID:39824808; IBA
- SLC39A14 (solute carrier family 39 member 14): enables, IDA PMID:27231142; IMP PMID:31028174; IEA
- SLC11A1 (solute carrier family 11 member 1): enables, IDA PMID:39824808; IDA PMID:9730978; ISS; IBA; 1 more

Further genes annotated to more specific terms (3):
ATP13A1 ATP2C1 ATP2C2

Identifier: GO:0005384
Parent terms: is a transition metal ion transmembrane transporter activity
Child terms with annotated genes: ABC-type manganese transporter activity (1); P-type manganese transporter activity (2); calcium:manganese antiporter activity (1)
